# dense core granule maturation (GO:1990502)

Organism: Caenorhabditis elegans
Source: WormEnrichr library GO Biological Process GeneRIF Predicted zscore
Set type: genes predicted for the term from their co-expression with genes already linked to it

Genes (200):
aat-5, abts-3, acy-2, aex-3, aexr-3, amt-3, apt-9, arcp-1, atln-2, bug-1, C03H5.6, C26D10.6, cab-1, cah-6, cal-4, camt-1, ccb-1, cdka-1, ceh-24, cest-19, cha-1, cho-1, ckr-1, ckr-2, clh-2,
clip-1, cpna-4, cpna-5, cpx-2, crf-1, daf-37, daf-5, dgk-1, dgk-3, dgk-5, DH11.5, dmsr-1, dmsr-6, dmsr-8, dop-1, dop-2, dop-5, drn-1, dyn-1, eat-4, egl-10, egl-2, egl-21, egl-8, exp-2,
F10E7.9, F19C6.3, F20A1.4, F20D6.8, F21D12.3, F28E10.1, F32B5.7, F54C9.7, F54G2.1, fbxa-152, fbxa-24, flp-1, flp-9, fmil-1, frm-8, frpr-18, frpr-5, frpr-9, gar-1, gar-2, gbb-1, gbb-2, glb-24, glb-25, glc-3,
glr-3, gpa-3, gpa-7, gpcp-1, H10E21.5, hif-1, ida-1, ilcr-1, jip-1, jnk-1, K02F2.5, K05F1.6, kcc-2, kcnl-1, kcnl-3, kin-1, klp-4, kvs-3, lev-10, lgc-39, lgc-46, lgc-56, lgc-58, lge-1, M03C11.1,
madd-4, marc-5, mec-1, mfsd-6, mgl-2, mgl-3, mpz-1, nanp-1, nca-2, ncs-2, ncx-4, nep-11, nep-21, nep-26, nhr-157, nlp-13, nlp-14, nlp-18, nlp-8, npr-10, npr-16, npr-2, npr-3, npr-7, nrsn-1,
nrx-1, nssp-61, nssp-70, olrn-1, pde-1, pde-3, pde-4, pdf-1, pdfr-1, pghm-1, pitp-1, plc-1, pll-1, prhg-1, ptl-1, qui-1, R10F2.5, rab-3, rbf-1, rgs-6, rimb-1, rpy-1, sbt-1, scd-2, seb-3,
shl-1, shw-1, sipa-1, slo-2, snt-4, sol-1, srsy-2, ssr-2, sta-1, sul-2, syd-1, T04C9.1, T07F12.4, T12A7.2, T28D6.5, tag-180, tax-6, tbc-16, tom-1, tpa-1, trk-1, trp-2, twk-2, tyra-3, ubc-17,
ubc-21, unc-1, unc-10, unc-103, unc-104, unc-13, unc-14, unc-18, unc-2, unc-25, unc-36, unc-41, unc-7, unc-77, unc-79, unc-80, unc-9, VM106R.1, W05H12.1, Y54G2A.26, Y9C2UA.1, ZC581.9, zig-5, ZK265.7, ZK721.3
